Organism: Mus musculus
Source: RegNetwork

Targets (9):
Gata3 Amh Zfpm1 Gata2 Gata4 Gata5 Gata6 H3f3a Gata1

Regulator: Zfpm2 (zinc finger protein, multitype 2)
